Organism: Homo sapiens
Source: Harmonizome dataset COMPARTMENTS Experimental Protein Localization Evidence Scores (part 1 of 2)
Set type: cellular component
Association: protein-cellular component associations by integrating evidence from experimental studies
Measurement: association by data aggregation

Genes (5430):
RRP1, GOLGB1, NASP, HNRNPM, GOLM2, ZFPL1, SRRM1, RPA2, SLTM, EIF4ENIF1, CANX, ABCD3, GRSF1, BCAP31, NOLC1, GORASP2, RRP1B, SCAF4, KTN1, THRAP3, SON, PDIA3, GOLGA2, KHDRBS1, TUFM,
SF3A1, CS, HSPA9, NR1D2, PCNT, SAFB, SMARCC1, HSPD1, CHCHD2, HDGF, AP2B1, SNW1, GPKOW, KRI1, HNRNPK, HNRNPC, HBP1, GATAD2A, HDAC1, TFG, CFAP410, SARNP, ATP5F1B, ACAA1, CMTM2,
DIABLO, BARHL2, KIF4B, KIF4A, PRPF4, TMPO, FUT4, NOP58, SHMT2, JUN, NONO, ANKRD2, TKT, RALY, DTNBP1, HNRNPUL1, TMEM87A, NELFA, RCN2, PRPF19, TPR, TOMM20, NUMA1, GOPC, UTP6,
SP1, CREB1, API5, HSP90B1, ACAT1, DDX21, PRPF40A, RECQL, TFRC, NES, VPS26A, MTA2, ETFA, ETFB, KIF20A, SDF4, PPP1R8, TOMM70, EBNA1BP2, SCAF8, SFXN4, SNX1, KHSRP, LRPPRC, HP1BP3,
LRRC59, PHB2, LUC7L3, MCM4, SART1, MDH2, COX20, DDX42, MRPL45, QRICH1, SEPTIN9, RBM12, SOX9, TRAP1, AKAP1, CDK5RAP2, CLTA, DNMT3A, RAB11FIP1, ARGLU1, CCNT1, RRBP1, PPM1G, ATF7IP, CFAP97,
PDS5A, PDS5B, ADPRS, TCOF1, ITGAE, PHACTR3, RAD9A, ERGIC1, GSDMC, LPCAT2, LPCAT1, ETHE1, VPS13A, TMEM165, KRR1, ZNF830, SUGCT, DENND2B, ST7, RPL12, FUBP3, FUBP1, TTC27, OBSCN, SORBS2,
BCLAF1, PCNA, PCNP, ILF2, LMX1A, ADAM19, PCSK7, SKA1, PPP1R13B, XRCC1, BPNT1, KLHDC3, CITED4, ACTN1, ACTN4, COX5B, SLC35F4, TSPAN14, TRAPPC14, ZNF655, ZNF384, PC, SLC25A31, RIMKLA, AGPS,
SMU1, MPHOSPH10, ANAPC2, ANAPC4, PSMD12, CALU, RFC2, TRIM8, TRIM3, DCXR, ARCN1, CALCOCO2, MRPS9, SMARCC2, YBX1, RIF1, HNRNPA0, CTSA, CTSB, CTSZ, EMD, TMEM94, UBA3, UBA1, PHF20,
POGZ, IP6K1, NFKBIE, SUPT5H, RHBDD3, KLC4, CHCHD3, ZNF519, ZNF514, NDE1, PLPBP, TXN2, CHST12, SCO1, TSLIG3A, BCORL1, DBR1, RBM26, RBM27, RBM25, RBM22, EPHA6, SRSF11, NECTIN3, GFM2,
USP36, TEFM, HNRNPR, CLYBL, STIM2, MAP4, ANKMY2, PDHX, PPHLN1, FAHD1, UBTF, CDCA2, ZNF592, GLO1, TTC19, EPG5, WAPL, PCM1, RTRAF, CALB1, TUT4, TACO1, PHF3, BMS1, DOCK2,
PPP1R14A, OCIAD2, TEKT2, FOS, SEC14L5, VPS26C, LTA4H, NUP153, MAPK1, SYAP1, CCDC181, GPRIN2, GARNL3, RAB29, BUB3, TMEM131, INPP4B, GLG1, USF3, VHL, KCTD20, APBB2, WDR3, ACOD1, ATP6V1E1,
HSD17B4, DDI2, RFC5, CBX5, ERCC3, ERCC5, PFKM, OXA1L, ARG1, ABL1, HNRNPD, KCNF1, CTBP1, EPS15L1, TCIRG1, YRDC, RPS6KB1, POLR3E, POLR3B, POLR3C, SCRN2, SLC6A14, CALHM3, ACO2, TMEM69,
IGFALS, PDXDC1, ZNF544, RARS1, PCYT2, CCAR1, NOP14, SCML1, CDHR3, NOP53, ZNF789, MTFR2, CNKSR3, TBC1D12, CACTIN, TTI2, UHRF2, KNL1, FAM50A, AAMDC, FHL2, FTH1, KLHL7, SYNE2, FLNA,
PRKCSH, PSMD4, PSMD7, TCEANC, HDAC2, HDAC9, CMC2, HDHD5, CEBPE, RARG, RSL1D1, ODF2L, ZC3H14, ZC3H18, DHX9, B2M, NOP2, TIPRL, CCN3, LRPAP1, MUS81, PLRG1, ADNP, PUM3, SECISBP2L,
ZNF3, BRD1, ZSCAN1, SUPT20H, SRRM2, ARHGAP28, SCAF11, OGDH, H3-3A, LRRC41, FNDC1, PWWP2B, ODAD3, KASH5, CITED2, ACOX3, NANS, CGRRF1, RPA1, REC8, NCAPG2, FOXP1, YAF2, VCF2, CCDC59,
FBXO38, ACBD3, ACBD5, WDHD1, CAV2, SKAP2, LMNB1, MRPS28, MRPS22, STK11IP, ATP5ME, ME2, CLPP, KRT13, MEPCE, COL11A1, FUS, SMARCE1, CLK4, SPATA32, HIP1, PRP4K, ZNF470, FRS3, B4GALT1,
TAF7, TAF5, TAF1, TSPAN33, HDLBP, ARFGEF1, KARS1, PDCD11, ATP5IF1, VAPB, VAPA, CFAP95, PRPF8, NAP1L1, FZD3, USO1, TARBP1, PSPC1, PTPA, TBC1D23, SLC24A1, EXOSC9, NOC2L, IFI16, TFIP11,
SUN2, H3C10, USP22, CARD8, PARN, DDX5, DDX1, ZNF217, NIFK, RAD21, JPH4, SLITRK3, TST, ARMCX3, NOP56, LTAP1, PIN1, ZC3H4, NUP88, APOL6, TESK2, H3-4, CEP170, COL5A1, NCAPH,
EPN2, BNIP3L, PTBP1, LONP1, RCC1, ABCD2, NDUFAF2, MAVS, FOXP3, DNAJB4, TJAP1, UQCRQ, PTPN1, C10orf95, AKAP8L, PSMA5, UBR2, ZNF821, ZNF317, TOMM6, MCRS1, EIF3F, MKKS, UBTD1, DIDO1,
SAE1, POLR1F, VPS37A, RBM8A, TTF1, PGM2, CDC27, CDC26, BICRAL, SLC38A10, ESF1, TARDBP, TRAF3IP3, IFT54, GPRC5A, AMACR, CALD1, CSTF2, SYMPK, ICA1L, ZNF644, PRCC, ACAP2, GALNT2, WDR27,
KIF1C, NSFL1C, COPB1, SNX17, BOD1L1, PJVK, XPO5, MSL1, TBL3, PDE8A, MED8, TET2, PRDX1, AXIN2, ACADM, ACAD9, SMARCB1, FXYD5, RCN1, OGFOD2, RASGRF1, POLR1A, DYRK4, ECHS1, SUGP1,
EEF1AKMT3, PFKFB3, SETD5, RRM2B, TP53, RBFOX2, FBXL4, PITRM1, TOMM22, ERAP2, IDH3B, FLOT2, SERHL2, BSDC1, EXOC4, SSH3, ZNF766, ANKRD40, RBM33, RBM38, MCMBP, SLC10A3, FAM9B, POFUT3, ARHGEF25,
TMEM39A, HIC2, EFNB2, MRM2, IBTK, ITIH1, RAD51, INTS6, INTS4, INTS8, MPP1, SURF2, SURF6, CCDC136, BDNF, KDM5D, ETV4, CPLANE2, CDR2, LUZP1, GOLIM4, GRN, MLF2, KIAA1191, VCP,
PBX1, MRPL28, CHD1L, TSHZ1, WRAP53, CEP126, MCPH1, GRPEL1, BRF2, RRP15, CMTR1, GINM1, SPEN, GNAS, PTCD3, WWC1, RNF6, RNF2, SIRAL1, S100A4, ZNF695, RUVBL1, TIMMDC1, ZNF347, NUDT15,
TBC1D22B, NKTR, BRCA2, CAAP1, SUSD6, GTPBP4, GTPBP2, GTPBP8, PLK4, SMS, PCGF5, STC2, SGTA, TRIM42, HMGN3, CPSF6, GCC1, ZNF354B, WWTR1, SGO2, CD63, GABPA, TIMM9, ADAMTS20, VPS26B,
CIC, MTA1, BACH1, RPS6KA2, CD74, CANT1, RPUSD3, ZFAT, CTDP1, NLRP10, SMCR8, ZSCAN20, EIF4G2, ABHD14A, TACC3, KIF20B, MKI67, ATF1, ATF2, STK4, SNRNP27, SAMM50, WRNIP1, EPS8, DNTTIP2,
GADL1, HAS3, FGFR4, MKX, HIBADH, ADGB, HDIP1, KATNIP, TNFAIP1, ARHGEF10, MITD1, RBM6, RBM5, CAT, COA3, TOP6BL, ZNF189, MRE11, ALPK2, HECTD4, ARHGAP11A, SFXN3, SNX2, DLAT, FABP2,
SEC61B, EP300, PPP4R3A, MED12, RAF1, CLCC1, HEXIM1, ZNF48, CDC45, NUDT6, MEF2D, PQBP1, PEX14, GARIN2, OGG1, FAM174C, FASTKD4, RNF44, NCOR2, NCOR1, CCN2, HADHA, CCDC146, FAM3C, MICOS10,
PSMC6, ZNF800, NME6, NME8, MATR3, MCM7, MCM6, MCM2, TMF1, WTAP, C8orf48, P4HA2, P4HA1, WDTC1, SYNJ2BP, NIBAN2, SNRPA1, USF1, TBX19, LIMA1, TCF7L2, KRT24, SPACA9, LINC02693, BLZF1,
TNKS, PDLIM7, BKGD, QKI, RTN4, HGS, RAMAC, RAB12, KIAA1671, GAK, GFRA2, OSBP, FIRRM, CRBN, JRKL, SPATA31F1, SRFBP1, BTD, YOD1, PLIN1, FLYWCH1, H2AC8, CELF1, GNL2, MTDH,
ADHFE1, SPOPL, ZNF200, GLYR1, PALB2, NSMAF, BPGM, CEP63, MRPL41, TRIP4, ARFGAP2, NPM1, ESS2, BYSL, VWA5B1, WDR81, JAG2, USP25, USP24, TERF2IP, C1orf56, ZNF507, RACGAP1, FGD6, ZBTB2,
CARD17P, CUL4B, IMMT, SLC60A2, FMNL3, MED24, SEPTIN2, HMGXB3, ZCCHC8, ZCCHC7, CHADL, ARID3B, PLEC, FNBP1, FNBP4, APOOL, NR3C1, SEC23IP, RBM10, RBM17, RBM15, CYB5R3, RBBP6, SOX6, TGOLN2,
ARHGEF40, CRTC2, CD2, RPL22L1, GOLGA1, GOLGA3, GOLGA4, GOLGA5, ZNF287, RAD23B, RCOR1, EDA, EIF2B2, MYBL1, MYBL2, SRPX2, SRSF7, SRSF6, TIPARP, PLPP4, ZNF326, PIGY, ATG2B, AKAP4, AKAP8,
AKAP9, DNAJC8, RNF157, MECP2, BAD, NUCLEOLIN, NCSTN, FRMD5, FRMD6, DPF2, GPALPP1, GMEB1, ZRANB3, ZRANB2, SNRPA, PRKAG2, ZDHHC18, DNAI1, ARFGAP1, U2AF1, U2AF2, ACTL9, RALGPS2, MIER1, PPP2R5D,
CAPN14, SYNJ2, CDX2, KLHL38, POMP, PTPRE, IFT20, WDR37, GIGYF1, MBD4, REXO1, SLC25A13, ZNF280A, COX6B1, ZBTB11, SERTAD2, SERTAD4, FOSL2, IDH3A, VIM, FBXO44, BICD1, AGA, RAB11FIP2, CLIP4,
NSDHL, KCNG1, SUB1, CLGN, FYN, FCER2, MEOX1, POLR2F, POLR2A, ITFG1, SIN3A, TAB3, TAB1, SIM2, ICE2, PHLPP2, PPIL2, YJU2, GPATCH1, MORF4L2, TBL1XR1, OXR1, UBXN7, ANLN, SSBP1,
SLC45A3, SF3A3, RANBP3, PLCB3, COG6, PAK1IP1, MNAT1, OSCP1, RNF20, RNMT, DTYMK, TCF20, PSME3, MTFR1L, CDKN2A, CYP4V2, ZNF862, XRN2, GLI1, KIAA0586, PCK2, THOC1, WIPF2, RBM48, PPM1K,
GINS3, SPAG7, NUCB2, CDC50A, SAMD15, FMR1NB, ITPRIP, DDX18, ARMC10, TERB2, DRC5, COPE, PM20D2, GPR132, RESF1, LRRC71, PNPLA1, SFPQ, WBP11, RFXANK, TMEM115, TNPO3, MYO18A, WDR93, SOAT1,
SMC5, TXNRD1, MCM3, CCDC47, CCDC40, COASY, CDKL5, CDKL3, PCMTD1, TOR1AIP1, KIFAP3, LAMTOR4, LAMTOR1, PICALM, ANAPC11, PILRB, HADH, KGD4, MRPS30, TAF15, FH, NKAP, CLOCK, KAT6A, SPATA20,
SCAMP2, GOLM1, ACTL6B, HSPA6, LIFR, KHDC4, SHROOM1, PES1, NUTF2, SEPHS1, PAPOLA, ZSCAN30, CYP51A1, FSAF1, IARS2, USP47, ZMYM3, GTF2I, NUP35, SLC1A5, MIPEP, CREBBP, SF3B1, SF3B2, NSMCE4A,
CWC25, UQCC4, KRT80, CCDC137, STX16, TECR, RSBN1L, SPIB, BZW1, RAD17, RSU1, PLEKHA3, UBN2, CC2D1A, SEPTIN12, BCL11A, DPY19L4, C9orf78, BRIX1, ARID1A, MRTFB, EIF4H, EFNB1, MYO5B, GBP5,
KNOP1, HTATSF1, ALDOB, ZNF76, CPS1, PHF20L1, CAVIN1, NSRP1, ITGA3, ITGA5, ITGA7, UFSP2, INKA2, SLC36A4, RLF, CRTAP, CPEB4, SRBD1, OPA3, AAAS, SAGE1, AAGAB, ZNF112, PRKAR2B, ITGA2B,
PHACTR4, PHACTR2, OGFR, TIMM44, ERGIC2, ERGIC3, SPG21, CALM1, GSDMA, DLGAP5, FBXL14, OIP5, PTPN18, PTPN14, LYAR, FOXS1, CHMP7, CHMP5, TDG, LRRC27, LRRC23, MPDU1, LRRC20, FBXL9P, LPCAT4,
LPCAT3, CCDC174, CCDC175, BBOF1, EBP, SEC61A1, PECR, DAG1, SGSM3, KDM1A, KDM1B, BTG2, BTG1, SRD5A3, GGA1, GGA2, PSMB7, PSMB5, PSMB4, PSMB3, PSMB2, TRIML2, NACC1, TMEM164, EVI2B,
FOXN2, SNAP91, PIMREG, CIBAR1, SYCE1, TP53I3, ZNF839, LRIF1, SLC17A9, COBLL1, HOXB13, PPP3CA, PPP3CC, GPATCH2, MTCH2, SYT2, MTARC1, MTARC2, SMPD2, BRIP1, TTC28, TTC24, MCL1, SORBS1, SORBS3,
ODC1, FKBP14, FKBP15, FKBP10, FKBP11, FBXO11, CCDC71, STEEP1, RADX, UNC5C, MAP1S, CCP110, SDR42E1, ACSS2, WNT2, ZBTB7B, DKK1, C14orf119, DNPH1, UFD1, ILF3, DENND2D, PPP1R26, NGLY1, ZCCHC24,
OTULIN, TGS1, ANKS1A, NDEL1, SP140L, TC2N, FAM151A, CDC34, PGLS, CCNA2, DYNC1I2, PYY, LAMB1, LAMB3, LAMB2, MPHOSPH9, MPHOSPH8, MPHOSPH6, ASTN2, MGA, SAMD4A, RSRC1, RSRC2, ARHGAP40, NUP107,
CDC42EP3, CDC42EP2, CDC42EP1, CDC42EP4, TESC, IL24, TIMP1, CLINT1, ADCY6, ADCY3, CLBA1, XRCC5, XRCC4, XRCC6, MEIS3, MEIS2, MEIS1, C20orf96, ELAC2, MACROH2A2, OPTN, MCCC1, ZDHHC3, LHPP, GLT8D1,
REG1A, REG1B, OSR1, BCL6, BCL3, NPEPL1, SERPINB1, FAM76B, EXD3, EXD2, ELP2, SPRYD4, KLHDC4, HDDC2, HDDC3, SPATA12, C11ORF48, CSTPP1, HFE, ZNF213, GPR142, SLC7A6, RIN2, PDCL, MMS19,
ZNF419, ZNF415, GLIPR2, POU4F3, RASA2, ACTN2, EZR, HEMK2, GPR157, ARB2A, GSTZ1, CRYZL1, NAT9, KYAT1, LYSET, SLC35F2, MPC1, TSPAN12, TSPAN15, TMUB1, SYNCRIP, MMAB, ALG8, PDXK, ALG2,
RDM1, KLHL17, KLHL18, MEAF6, NOTCH3, RAPGEF1, SNRPD3, IFT43, CFAP157, PIERCE1, CAPS2, ADIPOR2, MARK3, IGBP1, TPD52L2, EFCAB13, EFCAB14, WDR13, WDR12, WDR17, WDR18, FAM204A, SPMIP3, APEH, NKX6-1,
KCTD10, KCTD17, KCTD18, SLC25A30, CHMP6, EEIG2, C8orf33, C3orf62, GPC4, GPC6, NSD2, EDC4, ATXN3L, ANAPC1, ANAPC5, ANAPC7, PSMD14, PSMD10, PSMD13, RTF2, NMI, LEUTX, EXOSC10, MOB2, NHSL3,
CHPF, ZFHX4, RFFL, DENND10, RAB27B, PABIR2, CYP2D6, DHX40, TRIM2, TRIM5, TRIM7, PPA2, PPA1, NUP62, SIPA1, RMND1, NFYB, NLE1, SKIL, CYTH1, CYTH3, DPH3, SPAST, TAF4B, DCT,
TRPT1, AEN, CEP128, EIF4EBP1, YBEY, INTS11, RILPL1, C16orf46, LYPD5, CALCOCO1, RGS7, FSD1L, CDK2AP2, MRPS7, MRPS5, IFI30, FAT3, LSM4, LSM6, PLCD3, PLCD1, H1-4, H1-2, SOS2, SOS1,
CAB39, BCL2L13, GTF2H1, ALDH1B1, RYK, BLOC1S6, SLC38A5, SLC38A7, SLC38A6, SLC38A2, SLC38A9, NCOA3, NCOA6, NCOA7, NCOA5, CISH, SREK1, ERG, CBLL1, ERH, RTL5, FRYL, DEXI, IDI1, IPMK,
UBXN10, UBXN11, FCHSD1, FCHSD2, MESD, OSTM1, FANCG, FANCE, FANCL, HOXA3, HOXA2, MTX1, LIAS, ATP10D, KRIT1, WWP1, TPI1, CTSH, CTSF, CTSS, CTSV, AFF4, UBA6, UBA5, PWP2,
PWP1, PHF23, RPAIN, GLUL, PNO1, GPR61, RPAP2, POGK, SDS, GCNA, PRUNE2, IP6K2, ACOT13, NFKBID, BLTP2, DLX5, GATAD1, VAV1, TP63, PYGO1, PYGO2, FERMT2, DNAAF10, WDR91, SYNGR2,
USP6NL, USP10, INPP1, UBAC1, RHBDD2, RPL7A, CHCHD5, ZNF512, ZNF510, ZNF516, HNMT, TMTC2, TSPYL4, TSPYL2, XIRP1, VWF, GARRE1, B4GALNT4, C18orf32, FOXP4, NRP1, UBL4A, SIGLEC10, KIFC2, KIFC1,
PROS1, NCKAP5L, TNKS2, HS6ST1, HS6ST2, INTS10, AGAP2, YWHAH, YWHAG, CHST11, ROCK2, LRRC7, MORN4, PLD1, PLD2, RRP8, DOCK1, ZNF75D, TNFRSF12A, SCNN1D, TSLIG3B, SCUBE2, SMIM14, PPIG, PPID,
PPIB, FGF1, CAMSAP1, DCPS, PTHLH, TPPP3, ANKRD52, ANKRD50, KBTBD7, KBTBD4, KBTBD2, FAM91A1, RBM23, RBM28, ARL3, ARL2, ARL6, TSR2, NECTIN1, PIDD1, RWDD2A, SLC4A3, SLC4A2, DCTN2, DCTN3,
DCTN6, KCMF1, KNTC1, BROX, MXRA7, IGSF3, ITGB5, SLC37A1, KCNA10, NRDE2, ALDH5A1, SPTY2D1, CASD1, RNASEH2A, RNASEH2B, NEIL1, AHI1, C1QBP, RAD54L, ABCB1, ABCB7, ABCB6, ABCB8, SNRNP200, GADD45B,
ZYG11B, ZNF276, ZNF275, ZNF274, CTXN1, MAML2, MAML1, HERC2, PRR33, SHFL, REX1BD, MKNK2, LRP4, STIM1, MAP2, MAP7, CAMLG, PTPN23, FANK1, C6orf132, EBPL, TOM1L2, ANKMY1, TBX2, SUPT4H1,
EED, MAPKAPK5, MAPKAPK2, SAMD9, LRRC14, LRRC10, EXOC3-AS1, SGF29, CCDC106, TTC21B, SPATA9, AP5Z1, NTMT2, FGFR1OP2, ARFRP1, KDM2A, TRAPPC9, TRAPPC8, TRAPPC1, WASH4P, TSLIG2, WDCP, C2orf42, FOXM1, GDAP2,
GDAP1, ILDR2, GATD1, CDCA7, CDCA5, CDCA8, RSF1, SPRED1, SPRED2, RELB, ZNF846, COPS8, COPS2, COPS6, COPS4, COPS5, ZNF593, ZNF599, FDFT1, FAM135A, IGF2, FBXL20, SSB, TEX15, THYN1,
NTF3, UGDH, TSEN54, CXADR, SLC75A1, PATL1, TTC13, EPGN, SLC31A2, ZFP90, EGR1, DALRD3, INF2, PTDSS1, PTDSS2, CNTD1, ZEB1, OBSL1, FBXO43, FBXO42, SFRP5, CEMIP, AADAT, EPCAM, TCEAL9,
WBP4, KLK10, MORF4, C8orf82, LRRK1, MRPL10, MRPL17, MRPL18, SNCG, SNCB, RNF126, RNF125, RNF121, GPN3, NBN, NFKB1, NFKB2, SIAH1, PDZRN3, DDX24, TWSG1, P2RX4, HSPBP1, RMDN3, DENND1C,
DENND1B, DENND1A, DIS3, BAP1, ZCCHC10, RTL4, FBH1, FBXW10B, PTGR1, CEP112, BPNT2, FZD10, MRI1, MAPK1IP1L, DST, DSE, SLC22A23, ZNF83, ZNF81, SCARF2, TRPC4AP, CCDC77, IMMP2L, NFATC2, NFATC4,
GFER, SRRT, PVR, FAM219B, NRIP1, CDKN2AIP, OCIAD1, CHERP, HELQ, MYADM, TEKT5, KIAA0753, SAFB2, SEC14L1, UPF1, COMT, IL18, IL15, ABHD12B, ZDHHC20, ZDHHC23, AKR1B1, MS4A8, ZNF140, DNTT,
ZNF146, MAGOH, VWA8, SOD1, PKIG, NIT2, TYSND1, LIAT1, ZFTRAF1, NUP155, MAPK3, MAPK6, THNSL1, ZC3HC1, SYNPO, ATRNL1, PRIM1, MBTD1, CTCF, HSCB, ZNF426, ZNF428, CCDC186, NEDD8, P2RY11,
SFR1, DDHD2, DAB2, RAB5C, WNT7A, CSRNP1, COX6C, BUB1, OGT, TMEM138, C19orf44, XK, ANKFN1, COQ5, FCHO1, PNPO, CLDND1, RIC8B, PHF8, WWC2, PHF6, PHF7, PHF2, RABAC1, C2CD4B,
RPS26, RPS23, ATRX, CHMP1A, PREB, C22orf46P, TTC9C, NOSIP, ENTPD4, ENTPD1, SNAPC5, TNFRSF10A, ZFP14, CAGE1, PROCR, KIF3B, KIF3C, STAMBP, EMP2, TMSB4X, SVBP, CCDC22, CIAO2B, CEBPZ, APBB3,
BCLAF3, WDR7, WDR4, DIAPH3, SNX33, SNX32, TRIM50, TRIM52, CCNDBP1, HSD17B1, ALDH3B1, PSKH1, CEP192, TNFRSF21, SLC29A2, SLC29A1, MRAS, GNL3L, RFC4, RFC1, CBX8, CBX7, CBX6, CBX4, CBX3,
CBX2, CBX1, ACADSB, SHOC2, ERCC1, ERCC4, KDF1, MRPS15, MRPS14, MRPS11, MRPS10, TMEM131L, PFKL, PRIMPOL, CLEC4G, SSR1, CTTNBP2NL, KLHDC10, FASTK, B9D1, PAGE1, RPP25L, SLC12A4, MBP, CKAP4,
CKAP5, BCL2L1, ITSN2, NEGR1, FAM193B, AFAP1L1, SLAIN2, CPA2, CPA4, CLMB, PHAF1, ARG2, ABL2, TMED2, BAIAP2L1, FASN, PLGRKT, TADA1, TADA3, CD55, SRP54, KDM8, SRA1, SPATA2, SPATA7,
PTRH2, MFSD11, GTF3C1, MFSD12, CD99L2, GAR1, GART, GARS1, FRAT2, SIGIRR, MTIF3, MTIF2, MIDEAS, AKNAD1, FAM20C, AGGF1, EEA1, NIPAL3, CHID1, AHCTF1, ARL2BP, CHM, RINT1, SH3BGRL, KXD1,
NPFFR2, ABTB1, ABTB2, CIPC, BUD13, OTUB1, NPTN, DCAF7, DCAF4, CNTNAP1, POLR3F, POLR3G, POLR3K, POLR3H, DNMT1, ARMH3, MTPAP, FOXJ2, CDK11A, SCRN3, TMEM205, HMGCS1, KIAA1328, MPND, OAZ2,
OAZ1, DVL2, EEF1D, RPL8, RPL9, RPL4, RPL5, RPL3, FEN1, SCD, TMEM65, TMEM68, UGT8, PAXBP1, ZNF628, ZNF622, APAF1, BRWD3, ACVR1, HOOK2, HOOK3, OARD1, ZSCAN12, ZSCAN16, ENOX2,
WDR41, WDR47, WDR48, PTF1A, C5orf22, C5orf24, MKRN1, ACO1, MKRN3, MKRN2, C1orf159, LHFPL2, KIF21A, PRKD3, ITM2B, KLF7, KLF5, KLF4, KLF9, REST, SFSWAP, POU1F1, VPS25, ADNP2, ZNF540,
ZNF543, ZNF549, VPS29, RARB, NMT2, PHGDH, PTGES3, TIGD4, MRPS18C, MTREX, DNAJC16, DNAJC17, EPRS1, DNAJC18, EDF1, SUPT16H, SCML2, IER3IP1, NUP214, KIAA0319L, EVX2, PRAMEF12, PCNX4, PCNX2, METRN,
FIS1, ZMIZ2, RNFT1, MFHAS1, DHX15, DGCR8, ZNF782, ZNF787, ZNF786, RPP40, SMIM20, PGS1, UBE3B, UBE3C, UBE3A, MTFR1, GLOD5, GLOD4, GCH1, CNKSR1, CNKSR2, TBC1D19, TBC1D13, TBC1D16, TBC1D15,
AUTS2, ELP1, ZBED4, DKC1, MXI1, SCFD1, FAM222A, FAM222B, MEN1, OTUD7A, OTUD7B, TTI1, AHR, QSOX2, QNG1, KIF9, LAPTM4B, IFI44, EVA1A, EVA1C, PALM, GPBP1, ANKRD13C-DT, DSCC1, PRSS8,
RB1, MAT2A, PXMP4, COPS9, KLRB1, GUCY1B1, BTNL8, RACK1, RAD51B, COL21A1, TYMSOS, KCNS3, TP53BP1, ARHGAP42, GLRX5, GLRX2, GLRX3, PIH1D2, S100A11, S100A10, S100A13, S100A12, GRK4, KLHL8, MAMDC4,
TCTN3, TCTN1, SYNE1, OTC, UBQLN1, UBQLN4, DAPK1, ULK4, TNR, STK11, GRB14, HSD17B13, HSD17B11, BMAL1, HEATR5B, ARNT2, MYBBP1A, EFCAB7, RAD51AP1, PLCG2, PSMD8, PSMD1, PSMD3, PSMD2, COPS7B,
SPIRE1, SPIRE2, RABGGTB, RABGGTA, KDM7A, ADCY7, CEP350, YEATS2, RAD54L2, GANC, HDAC5, KIAA1549L, CDT1, TRAPPC11, TRAPPC13, CSTA, CMC4, AMIGO2, SRCAP, CEBPB, CEBPG, TOMM40, ATP2C1, CERS5, CERS2,
CERS3, MAN1A1, MAN1A2, PRDM4, SYNC, AP4B1, MGME1, ZFAND2B, MAN2A1, SYN1, DDX60, C18orf63, MALT1, DNAH14, NMT1, AHDC1, EDN1, TGFA, PREX1, NOL4L, STON2, RGS14, RGS10, UTP3, TEX47,
VANGL1, ANKAR, BTN2A2, PLAT, PLAA, PMM1, ZNF701, ZNF707, RNF111, DHX8, XPC, GTSE1, NSL1, DENND4B, PHLDA2, SMAD7, GOLPH3L, SMAD1, ERICH1, TCEA2, TCEA1, CUEDC1, CUEDC2, CNTF, PNN,
CNPY3, APP, RFX7, RFX3, APC, TMEM179B, TARS2, IGFBP7, ZNF2, ZNF8, CDC5L, AP2A1, NSUN5, NSUN7, NSUN6, BRDT, BRD8, BRD9, BRD4, ZSCAN9, ZSCAN2, DNAJB12, DNAJB14, VILL, ATOSA,
ATOSB, CFAP36, AKIRIN1, ASAP1, OLR1, SRRM3, TM2D2, TM2D3, OGFRL1, RSBN1, ARHGAP23, ARHGAP22, ARHGAP29, RBFA, C14orf93, GALK1, DYNC1LI1, ABCG1, ZNF133, ZNF134, KCNK6, KCNK1, VWDE, DAZL, GTF2F2,
ALPK1, MAU2, UBFD1, CTNNBIP1, KIAA1549, LRRC40, LRRC42, LRRC47, FNDC9, PWWP2A, CCDC150, PCED1A, CNTROB, PALM3, MANSC1, FCF1, ATP6V0A1, ATP5F1A, PODXL2, LLGL1, NANP, LMNA, BDH1, SPG11, GULP1,
MARCKS, TMEM109, SLC38A12, STAT6, COIL, CCM2, HLTF, KRT2, KRT7, KRT8, DACT1, TMCC1, SPTBN1, TFAP2A, TFAP2C, TFAP2B, SAMHD1, CRABP2, CHMP2B, CHMP2A, RREB1, PHC1, PHC3, PHC2, ZNF367,
GRK2, GRK3, THAP12, VAX1, GP1BA, ALDH18A1, GLB1, PYCARD, EIF5A2, EDNRA, SAP130, APOB, APOO, VCF1, CCDC51, WASHC3, CCDC57, MIX23, NUFIP2, NUFIP1, FBXO34, FBXO33, ALAS1, KIAA0513, CDCA7L,
APBA3, APBA2, MORC2, MORC4, PTPRZ1, GPATCH2L, RAI1, LGALS3BP, TTBK2, ZNFX1, MAGEF1, DFFA, MRPL42, MRPL40, MRPL47, MRPL44, NEK4, NEK8, NEK9, DHPS, NDFIP2, LAGE3, IMPACT, AURKA, AURKB,
ACADVL, AXL, CAV1, MRPS26, MRPS25, MRPS23, JMJD4, ZHX2, MEMO1, PHOSPHO2, ZNHIT3, ZNHIT1, ZNHIT6, ZP4, NFS1, FBXL3, MANEA, LRP5L, GBA2, ESAM, ERMN, ATP5PF, ATP5PD, ATP5PO, MPZL3,
MPZL1, MAGEA11, NHERF1, CLP1, DTWD1, CPE, CPQ, HHIP, ZFP69B, TM9SF3, SPATS2L, NGFR, ACAA2, SUFU, CMTM3, CMTM1, CMTM6, CMTM4, NDUFA12, NDUFA13, SIPA1L3, ALDH1L2, GNG2, RASGEF1A, SMYD4,
TRDMT1, CLK2, CLK3, TMEM150A, MTO1, ACVR2B, LYSMD4, OMG, C11orf68, JHY, HSF1, KPNA6, KPNA3, KPNA2, KPNA1, B4GALT3, SULT2B1, MTCL2, DOHH, PPP2R1B, ZMYND11, ZMYND19, KRTAP25-1, PBXIP1, LIG4,
NAV3, NAV2, LIG1, LIG3, MRM3, ZKSCAN1, TMEM182, TMEM181, SLC68A1, TMEM187, TMEM186, TAF4, HMOX1, HMOX2, FNIP2, PSMA3, PDCD7, PDCD4, RIOX2, ARFGEF2, RPIA, ITPRID2, TMEM53, ZNF674, ZNF672,
ZNF670, ACLY, MGST2, MGST1, LSR, LSS, LIN28A, FOXO1, ARL11, ANGEL2, DHRS7B, MANBAL, EIF4E2, WDR70, WDR75, WDR74, WDR77, PRPF3, PRPF6, PCF11, ZFP69, ZFP64, ZFP62, C5orf15, CALML5,
CALML4, CREM, PDGFRB, RELCH, FAM234B, JCAD, PCIF1, NDOR1, RABL3, PACRGL, RUFY1, RUFY2, TRIM24, TRIM25, TRIM21, TRIM22, PPDPF, DNAJC28, DNAJC22, GSAP, BAG2, BAG1, BAG5, UTP11, RAP1GAP2,
ECM1, NAP1L4, KIAA1143, ABHD2, ABHD3, ABHD5, AKAP11, GTF3A, AGO4, FAM120B, MAPK12, ASH1L, PICK1, MRTO4, NUP43, ZNF654, TARBP2, PPCS, TBC1D20, ZNF382, C1RL, WDFY3, ANKRD37, SLF1, ANKRD39,
MECR, AK9, AK1, TBCB, TBCA, BCKDK, EXOSC1, EXOSC7, EXOSC4, TULP3, INCENP, SKP2, LRRFIP2, SUN3, SEC11C, OMA1, PCYT1A, PRRX1, TNRC6A, ERP29, ARHGEF2, ADIRF, BMP2K, MAEA, RBSN,
CACFD1, FAM53A, PARL, DDX6, ZNF211, SLC7A5, SLC9B2, IPO8, IPO9, IPO4, IPO5, STOX1, SHLD1, GABPB2, GABPB1, FADS3, CMPK1, CMPK2, PLOD1, ALDH6A1, NR2E1, JPH1, SLITRK5, PIK3C2A, LDAH,
CEP70, CEP72, MTHFSD, DLG3, SMG9, NEURL1B, GREB1L, PELO, POTEJ, POTEI, POTEF, ARMCX6, ARMCX5, ARMCX4, CGGBP1, FUT8, SF1, VPS9D1, PAFAH1B1, PAFAH1B2, STARD13, STARD9, BLVRB, CERCAM, SHLD2,
NAE1, PUS1, ETS1, CHRM1, MMP9, MMP2, NGDN, IRF2BP2, IRF2BP1, IRF2BPL, USP38, SHMT1, USP37, KIF26B, SAAL1, BLTP3A, UBAP2L, TNRC18, ZNF532, QSER1, NPAS3, NPAS2, SNRNP40, PURB, C18orf54,
FSTL5, FSTL3, FSTL1, GSK3A, GSK3B, MSTO1, ZBTB1, AKR1A1, RNF220, MED31, CASC3, HECW2, TFAM, TMX4, TMX1, DAZAP1, CDC42SE2, APRT, LACTB, PUM2, RAD1, ZC3H8, ZC3H3, CIAO2A, UBIAD1,
ERAL1, APOL2, LCP1, DDX10, RPP14, URGCP, SMAGP, C4orf33, ITPKA, ITPK1, COMTD1, MXD1, LAMP2, DUT, RPRD1A, NCAPG, CIAO1, TRPM4, TRPM7, TRPM2, PARP1, MIS18A, BCAS4, CD83, CD82,
ZBED5, ZBED8, SCAND3, PORCN, GALNT11, GALNT18, LIMK1, AFG3L2, KIAA0825, PTBP2, CACNA2D3, MYG1, PIK3R3, TICAM1, CGN, SLC71A2, CECR2, SREK1IP1, ARL6IP6, ARL6IP5, ARL6IP4, SEC31A, UBOX5, PDGFA, SQLE,
SPTLC2, SPTLC1, DGAT1, GRAP2, GATAD2B, NDUFAF4, SZT2, CHAF1B, TIMM50, SYTL5, SYTL4, SYTL3, SYTL2, MTRR, IFT38, MSL3, DNAJB2, ECD, CIB2, CIB1, EVC, LRRC39, MFN1, SVIL, THEM6,
C4BPB, PTPN9, PTPN6, PTPN4, C10orf90, AGBL3, EVI5L, PSMA1, SLC7A6OS, SYNRG, GUCD1, ENKD1, AGPAT5, AGPAT4, AGPAT2, FOXO3, ANGEL1, UBR3, UBR1, UBR5, UBR4, CCNC, CCNH, CCNK, NCKAP5,
CDC25B, CDC25A, LRIG2, A1CF, CLPTM1L, PIAS4, TEX35, GSTP1, PIF1, SDHA, SMG7, SMG6, DLG4, SMG8, GRWD1, FAM114A2, SLC66A2, IFNE, GMIP, CAPZB, AHSA2P, TOMM5, GLMN, GSTO2, GSTO1

Gene set: organelle
Organized structure of distinctive morphology and function. Includes the nucleus, mitochondria, plastids, vacuoles, vesicles, ribosomes and the cytoskeleton, and prokaryotic structures such as anammoxosomes and pirellulosomes. Excludes the plasma membrane. (Gene Ontology, GO_0043226)
